GO term: growth plate cartilage chondrocyte differentiation
Species: Sus scrofa
Database: Gene Ontology annotations
Description: The process in which a chondroblast acquires specialized structural and/or functional features of a chondrocyte that will contribute to the growth of a bone. A chondrocyte is a polymorphic cell that forms cartilage.
Identifier: GO:0003418
Parent terms: is a chondrocyte differentiation involved in endochondral bone morphogenesis; part of growth plate cartilage development
Child terms with annotated genes: growth plate cartilage chondrocyte development (2)
Aspect: biological process
Evidence codes: IEA electronic annotation; ISS sequence or structural similarity

Genes annotated directly (2):
- ATF2 (activating transcription factor 2): involved in, IEA
- NPPC (natriuretic peptide C): involved in, ISS; IEA

Further genes annotated to more specific terms (2):
- RARG (retinoic acid receptor gamma)
- SOX9 (SRY-box transcription factor 9)
